Disease: Alkaptonuric Ochronosis
Species: Rattus norvegicus
Database: Rat Genome Database disease ontology annotations
Identifier: DOID:9006239
Synonyms: Exogenous ochronosis; Ocular ochronosis; Pseudo-ochronosis
Parent terms: is a ochronosis; is a alkaptonuria
Evidence codes: ISO sequence orthology

Genes annotated directly (1):
- Hgd (homogentisate 1, 2-dioxygenase): ISO from ClinVar PMID:19862842
